Phenotype: Neonatal wrinkled skin of hands and feet
Species: Homo sapiens
Database: Human Phenotype Ontology gene annotations
Identifier: HP:0007414
Synonyms: Wrinkled skin of hands and feet in newborn
Parent terms: is a Premature skin wrinkling

Genes with this phenotype in their diseases (2):
- ATP6V0A2 (ATPase H+ transporting V0 subunit a2): wrinkly skin syndrome (OMIM:278250)
- GORAB (golgin, RAB6 interacting): geroderma osteodysplasticum (OMIM:231070, 8/8)
